NR2C2
Homo sapiens, miEAA, miRTarBase mature

microRNAs (68):
hsa-miR-106a-5p, hsa-miR-106b-5p, hsa-miR-10a-3p, hsa-miR-10a-5p, hsa-miR-10b-5p, hsa-miR-126-5p, hsa-miR-1277-5p, hsa-miR-133a-3p, hsa-miR-143-3p, hsa-miR-15a-5p, hsa-miR-15b-5p, hsa-miR-16-5p, hsa-miR-17-5p, hsa-miR-190a-3p, hsa-miR-195-5p, hsa-miR-203a-3p, hsa-miR-20a-5p, hsa-miR-20b-5p, hsa-miR-21-5p, hsa-miR-26b-5p, hsa-miR-302a-3p, hsa-miR-302b-3p, hsa-miR-302c-3p, hsa-miR-302d-3p, hsa-miR-302e,
hsa-miR-3161, hsa-miR-329-3p, hsa-miR-362-3p, hsa-miR-372-3p, hsa-miR-373-3p, hsa-miR-374a-5p, hsa-miR-374b-5p, hsa-miR-3941, hsa-miR-4490, hsa-miR-4643, hsa-miR-466, hsa-miR-4672, hsa-miR-4789-3p, hsa-miR-4789-5p, hsa-miR-4795-3p, hsa-miR-500a-5p, hsa-miR-501-5p, hsa-miR-5011-5p, hsa-miR-504-5p, hsa-miR-519a-3p, hsa-miR-519b-3p, hsa-miR-519c-3p, hsa-miR-519d-3p, hsa-miR-520a-3p, hsa-miR-520b-3p,
hsa-miR-520c-3p, hsa-miR-520d-3p, hsa-miR-520e-3p, hsa-miR-520f-3p, hsa-miR-526b-3p, hsa-miR-556-3p, hsa-miR-587, hsa-miR-599, hsa-miR-603, hsa-miR-605-5p, hsa-miR-6083, hsa-miR-615-3p, hsa-miR-656-3p, hsa-miR-6884-3p, hsa-miR-7848-3p, hsa-miR-8083, hsa-miR-8485, hsa-miR-93-5p
